Phenotype: decreased silent mating type cassette heterochromatin tethering to nuclear periphery during vegetative growth
Species: Schizosaccharomyces pombe
Database: PomBase single-locus phenotype annotations
Description: A cellular process phenotype observed in the vegetative growth phase of the life cycle in which tethering of the silent mating type cassette heterochromatin at the nuclear periphery is decreased.
Identifier: FYPO:0008369
Parent terms: is a abnormal heterochromatin tethering at nuclear periphery

Genes whose perturbation gives this phenotype (3):
- amo1 (nuclear rim protein Amo1): amo1delta (deletion, microscopy) PMID:31883795
- clr4 (histone lysine H3-K9 methyltransferase (Suv39) Clr4): clr4delta (deletion, microscopy) PMID:31883795
- rix1 (ribosome biogenesis protein Rix1): rix1-E414K (amino_acid_mutation, Not assayed or wild type, microscopy) PMID:31883795
